Gene set: micropyle
Species: Homo sapiens
Database: Harmonizome dataset COMPARTMENTS Text-mining Protein Localization Evidence Scores
Description: An external encapsulating structure part of the chorion. A single cone-shaped specialization that forms an opening in the chorion that allows sperm entry into the egg prior to fertilization. (Gene Ontology, GO_0070825)
Set type: cellular component
Association: protein-cellular component associations from automated text-mining of biomedical literature
Measurement: association by text-mining

Genes (35):
- MANBA (mannosidase beta)
- UBE2D3 (ubiquitin conjugating enzyme E2 D3)
- ASPG (asparaginase)
- PIGY (phosphatidylinositol glycan anchor biosynthesis class Y)
- AGPS (alkylglycerone phosphate synthase)
- ZFP36 (ZFP36 zinc finger CCCH-type)
- ACD (ACD shelterin complex subunit and telomerase recruitment factor)
- DBT (dihydrolipoamide branched chain transacylase E2)
- GH2 (growth hormone 2)
- SPN (sialophorin)
- DAZL (deleted in azoospermia like)
- KLK11 (kallikrein related peptidase 11)
- BLOC1S6 (biogenesis of lysosomal organelles complex 1 subunit 6)
- DPT (dermatopontin)
- STAB2 (stabilin 2)
- PIDD1 (p53-induced death domain protein 1)
- ISG15 (ISG15 ubiquitin like modifier)
- AXIN2 (axin 2)
- PYGB (glycogen phosphorylase B)
- PYGL (glycogen phosphorylase L)
- PYGM (glycogen phosphorylase, muscle associated)
- CD82 (CD82 molecule)
- GUSB (glucuronidase beta)
- HM13 (histocompatibility minor 13)
- CSN1S1 (casein alpha s1)
- RXRA (retinoid X receptor alpha)
- MECOM (MDS1 and EVI1 complex locus)
- CALR (calreticulin)
- GH1 (growth hormone 1)
- GLA (galactosidase alpha)
- HSPA4 (heat shock protein family A (Hsp70) member 4)
- KLF10 (KLF transcription factor 10)
- RPTOR (regulatory associated protein of MTOR complex 1)
- TERF1 (telomeric repeat binding factor 1)
- PPP1R12A (protein phosphatase 1 regulatory subunit 12A)
